microRNA set: mitochondrial proton-transporting ATP synthase complex, catalytic sector F(1) (GO:0000275)
Species: Homo sapiens
Database: miEAA, GO Annotations indirect mature

microRNAs (26):
- hsa-miR-4288
- hsa-miR-4524b-3p
- hsa-miR-6865-5p
- hsa-miR-615-3p
- hsa-miR-206
- hsa-miR-16-5p
- hsa-miR-1185-5p
- hsa-miR-3605-5p
- hsa-miR-4446-5p
- hsa-miR-3679-5p
- hsa-miR-99a-5p
- hsa-miR-30b-5p
- hsa-miR-4671-5p
- hsa-miR-3655
- hsa-miR-6134
- hsa-miR-4257
- hsa-miR-7160-5p
- hsa-miR-7162-3p
- hsa-miR-4649-3p
- hsa-miR-1-3p
- hsa-miR-613
- hsa-miR-6815-5p
- hsa-miR-3181
- hsa-miR-1231
- hsa-miR-632
- hsa-miR-1290
